Compound: (Rac)-AMG8380
Species: Homo sapiens
Database: Probes & Drugs

Targets (4):
- SCN2A (sodium voltage-gated channel alpha subunit 2): biochemical pActivity 5.66; cellular pActivity 5.66
- SCN7A (sodium voltage-gated channel alpha subunit 7): cellular pActivity 7.45
- SCN8A (sodium voltage-gated channel alpha subunit 8): biochemical pActivity 5.89; cellular pActivity 5.89
- SCN9A (sodium voltage-gated channel alpha subunit 9): biochemical pActivity 8.28; cellular pActivity 7.08
